Organism: Caenorhabditis elegans
Source: Gene Ontology annotations
Aspect: biological process
Evidence codes: NAS non-traceable author statement

Genes annotated directly (1):
- vha-12 (V-type proton ATPase subunit B 1): involved in, NAS PMID:15866168

Further genes annotated to more specific terms (3):
ND4 ND5 nduf-7

GO term: energy coupled proton transmembrane transport, against electrochemical gradient
The transport of protons across a membrane and against an electrochemical gradient, using energy from a source such as ATP hydrolysis, light, or electron transport.
Identifier: GO:0015988
Parent terms: is a proton transmembrane transport
Child terms with annotated genes: electron transport coupled proton transport (3)
